# LPL

Organism: Homo sapiens
Source: miEAA, NPInter mature

microRNAs (94):
- hsa-miR-588
- hsa-miR-133b
- hsa-miR-144-3p
- hsa-miR-526b-3p
- hsa-miR-16-2-3p
- hsa-miR-30e-3p
- hsa-miR-500b-5p
- hsa-miR-509-3p
- hsa-miR-575
- hsa-miR-362-3p
- hsa-miR-517-5p
- hsa-miR-4307
- hsa-miR-4293
- hsa-miR-603
- hsa-miR-30d-3p
- hsa-miR-2052
- hsa-miR-148b-3p
- hsa-miR-582-3p
- hsa-miR-466
- hsa-miR-149-3p
- hsa-miR-433-3p
- hsa-miR-944
- hsa-miR-3065-3p
- hsa-miR-188-3p
- hsa-miR-223-3p
- hsa-miR-27a-3p
- hsa-miR-499a-3p
- hsa-miR-3123
- hsa-miR-369-3p
- hsa-miR-19b-2-5p
- hsa-miR-124-3p
- hsa-miR-29c-3p
- hsa-miR-3126-3p
- hsa-miR-7-1-3p
- hsa-miR-377-3p
- hsa-miR-29b-2-5p
- hsa-miR-155-3p
- hsa-miR-587
- hsa-miR-298
- hsa-miR-567
- hsa-miR-3163
- hsa-miR-623
- hsa-miR-19b-1-5p
- hsa-miR-767-3p
- hsa-miR-3174
- hsa-miR-449b-3p
- hsa-miR-548f-3p
- hsa-miR-1322
- hsa-miR-640
- hsa-miR-27b-3p
- hsa-miR-139-3p
- hsa-miR-885-3p
- hsa-miR-578
- hsa-miR-183-3p
- hsa-miR-133a-3p
- hsa-miR-219a-2-3p
- hsa-miR-335-3p
- hsa-miR-29a-3p
- hsa-miR-323b-3p
- hsa-miR-571
- hsa-miR-2053
- hsa-miR-873-5p
- hsa-miR-299-3p
- hsa-miR-598-3p
- hsa-miR-1972
- hsa-miR-3199
- hsa-miR-136-3p
- hsa-miR-452-3p
- hsa-miR-511-5p
- hsa-miR-513c-5p
- hsa-miR-548a-3p
- hsa-miR-610
- hsa-miR-4306
- hsa-miR-410-3p
- hsa-miR-412-3p
- hsa-miR-19a-3p
- hsa-miR-1303
- hsa-miR-361-3p
- hsa-miR-1244
- hsa-miR-548e-3p
- hsa-miR-495-3p
- hsa-miR-518c-3p
- hsa-miR-141-3p
- hsa-miR-376a-5p
- hsa-miR-185-3p
- hsa-miR-561-3p
- hsa-miR-374a-3p
- hsa-miR-760
- hsa-miR-1265
- hsa-miR-664a-3p
- hsa-miR-514b-3p
- hsa-miR-7-2-3p
- hsa-miR-589-3p
- hsa-miR-106b-3p
